Organism: Homo sapiens
Source: Enrichr library Virus-Host PPI P-HIPSTer 2020
Set type: human proteins that interact, or are predicted to interact, with a virus or viral protein
Resource: http://phipster.org/

Genes (13):
YWHAQ, GRB2, YWHAB, VARS1, YWHAZ, EZR, EP300, YWHAG, SRC, TRIB3, YWHAE, YWHAH, BAG3

Set: Yaba monkey tumor virus DNA topoisomerase type I
